Organism: Mus musculus
Source: Alliance of Genome Resources disease annotations
Evidence codes: IEA electronic annotation

Associated genes (43):
- Ackr3 (atypical chemokine receptor 3): marker via orthology, IEA based on ACKR3 (Hsa)
- Ager (advanced glycosylation end product-specific receptor): marker via orthology, IEA based on AGER (Hsa)
- Atp5mc2 (ATP synthase membrane subunit c locus 2): marker via orthology, IEA based on ATP5MC2 (Hsa)
- Atp5pb (ATP synthase peripheral stalk-membrane subunit b): marker via orthology, IEA based on ATP5PB (Hsa)
- Atp5po (ATP synthase peripheral stalk subunit OSCP): marker via orthology, IEA based on ATP5PO (Hsa)
- Bax (BCL2-associated X protein): marker via orthology, IEA based on BAX (Hsa)
- Cxcl12 (C-X-C motif chemokine ligand 12): marker via orthology, IEA based on CXCL12 (Hsa)
- Cxcr1 (C-X-C motif chemokine receptor 1): marker via orthology, IEA based on CXCR1 (Hsa)
- Cxcr4 (C-X-C motif chemokine receptor 4): marker via orthology, IEA based on CXCR4 (Hsa)
- Ddr1 (discoidin domain receptor family, member 1): marker via orthology, IEA based on DDR1 (Hsa)
- Egln3 (egl-9 family hypoxia-inducible factor 3): marker via orthology, IEA based on EGLN3 (Hsa)
- Eng (endoglin): marker via orthology, IEA based on ENG (Hsa)
- Ep300 (E1A binding protein p300): marker via orthology, IEA based on EP300 (Hsa)
- F2 (coagulation factor II): marker via orthology, IEA based on F2 (Hsa)
- Fto (FTO alpha-ketoglutarate dependent dioxygenase): implicated via orthology, IEA based on FTO (Hsa) | marker via orthology, IEA based on FTO (Hsa)
- Gata1 (GATA binding protein 1): marker via orthology, IEA based on GATA1 (Hsa)
- Gata2 (GATA binding protein 2): marker via orthology, IEA based on GATA2 (Hsa)
- Gstp1 (glutathione S-transferase, pi 1): implicated via orthology, IEA based on GSTP1 (Hsa)
- Gstp2 (glutathione S-transferase, pi 2): implicated via orthology, IEA based on GSTP1 (Hsa)
- Gstp3 (glutathione S-transferase pi 3): implicated via orthology, IEA based on GSTP1 (Hsa)
- Igf1r (insulin-like growth factor I receptor): implicated via orthology, IEA based on IGF1R (Hsa)
- Iscu (iron-sulfur cluster assembly enzyme): marker via orthology, IEA based on ISCU (Hsa)
- Kat8 (K(lysine) acetyltransferase 8): marker via orthology, IEA based on KAT8 (Hsa)
- Map3k8 (mitogen-activated protein kinase kinase kinase 8): implicated via orthology, IEA based on MAP3K8 (Hsa) | marker via orthology, IEA based on MAP3K8 (Hsa)
- Mir210 (microRNA 210): marker via orthology, IEA based on MIR210 (Hsa)
- Mmp12 (matrix metallopeptidase 12): marker via orthology, IEA based on MMP12 (Hsa)
- Mthfr (methylenetetrahydrofolate reductase): implicated via orthology, IEA based on MTHFR (Hsa)
- Myc (Myc proto-oncogene, bHLH transcription factor): marker via orthology, IEA based on MYC (Hsa)
- Pak4 (p21 (RAC1) activated kinase 4): marker via orthology, IEA based on PAK4 (Hsa)
- Pak6 (p21 (RAC1) activated kinase 6): implicated via orthology, IEA based on PAK6 (Hsa)
- Pdgfb (platelet derived growth factor subunit B): marker via orthology, IEA based on PDGFB (Hsa)
- Pml (promyelocytic leukemia): marker via orthology, IEA based on PML (Hsa)
- Ppbp (pro-platelet basic protein): marker via orthology, IEA based on PPBP (Hsa) | implicated via orthology, IEA based on PPBP (Hsa)
- Setd2 (SET domain containing 2): implicated via orthology, IEA based on SETD2 (Hsa)
- Smarcb1 (SWI/SNF related BAF chromatin remodeling complex subunit B1): marker via orthology, IEA based on SMARCB1 (Hsa)
- Srsf1 (serine and arginine-rich splicing factor 1): marker via orthology, IEA based on SRSF1 (Hsa)
- Srsf2 (serine and arginine-rich splicing factor 2): marker via orthology, IEA based on SRSF2 (Hsa)
- Srsf4 (serine and arginine-rich splicing factor 4): marker via orthology, IEA based on SRSF4 (Hsa)
- Srsf5 (serine and arginine-rich splicing factor 5): marker via orthology, IEA based on SRSF5 (Hsa)
- Srsf6 (serine and arginine-rich splicing factor 6): marker via orthology, IEA based on SRSF6 (Hsa)
- Srsf7 (serine and arginine-rich splicing factor 7): marker via orthology, IEA based on SRSF7 (Hsa)
- Trp53 (transformation related protein 53): marker via orthology, IEA based on TP53 (Hsa)
- Vhl (von Hippel-Lindau tumor suppressor): implicated via orthology, IEA based on vhl (Dre), vhl-1 (Cel)

Disease: clear cell renal cell carcinoma
A renal cell carcinoma that has material basis in cells that appear very pale or clear when examined under microscope.
Identifier: DOID:4467
Synonyms: ccRCC; clear cell carcinoma of kidney; clear cell kidney carcinoma; clear cell RCC; conventional (Clear cell) renal cell carcinoma; conventional renal cell carcinoma
Parent terms: is a renal cell carcinoma
